ZFC3H1 (zinc finger C3H1-type containing)
Homo sapiens, TransmiR v3, ChIP-seq

Level 1: binding at a predicted promoter (14):
- hsa-mir-10396a
- hsa-mir-659
- hsa-mir-3909
- hsa-mir-640
- hsa-mir-3198-2
- hsa-mir-6883
- hsa-mir-568
- hsa-mir-12136
- hsa-mir-3648-2
- hsa-mir-6842
- hsa-mir-4999
- hsa-mir-6721
- hsa-mir-4750
- hsa-mir-339

Level 2: binding at a promoter supported by high-throughput data (39):
hsa-let-7a-1 hsa-let-7d hsa-let-7f-1 hsa-mir-103a-2 hsa-mir-1307 hsa-mir-148b hsa-mir-2467 hsa-mir-3162 hsa-mir-3181 hsa-mir-3940 hsa-mir-4258 hsa-mir-4440 hsa-mir-4441 hsa-mir-4479 hsa-mir-4485 hsa-mir-4517 hsa-mir-4525 hsa-mir-4691 hsa-mir-4745 hsa-mir-4748 hsa-mir-4796 hsa-mir-4800 hsa-mir-5088 hsa-mir-637 hsa-mir-638
hsa-mir-658 hsa-mir-6729 hsa-mir-6762 hsa-mir-6786 hsa-mir-6791 hsa-mir-6793 hsa-mir-6799 hsa-mir-6801 hsa-mir-6819 hsa-mir-6833 hsa-mir-6877 hsa-mir-6878 hsa-mir-7113 hsa-mir-769
